microRNA set: intermediate mesodermal cell differentiation (GO:0048392)
Species: Mus musculus
Database: miEAA, GO Annotations indirect mature

microRNAs (3):
mmu-miR-106b-5p, mmu-miR-17-5p, mmu-miR-20a-5p
